Transcription factor: PPARD (peroxisome proliferator activated receptor delta)
Species: Homo sapiens
Database: ChEA3 tissue library, skin
Content: genes co-expressed with the factor in samples of this tissue

Co-expressed genes (300):
FURIN, TGM1, SLC44A2, FBRS, CNFN, DLGAP4, ATP6V0C, RP11-1223D19.5, SPRR1A, TICAM1, PLEKHM1, CSTB, KLK10, KCTD11, SULT2B1, SPRR1B, UBAP1, BCL9L, WASF2, ARHGAP23, MAP7D1, KRT80, MARK2, SPRR2A, RELA,
PRSS8, CRTC2, JUP, KLK14, SCAMP2, TMBIM1, MINK1, MAPKAPK2, GSK3A, CAPN1, OTUD5, SCNN1B, GRHL3, SPRR2E, PGLYRP3, ATN1, MARK4, UBALD1, TMEM86A, SLC9A1, MBD1, ELF4, SH3BP1, CNOT12, NIPAL4,
SLC20A2, PIM1, TOLLIP, SPRR2D, TNIP1, KPRP, ATXN2L, KRT6A, MEF2D, IL1RN, PTPN23, C1orf116, PLA2G4B, CDC42EP1, ZDHHC5, CDSN, SBSN, ABCG4, CPTP, NLRX1, TNFRSF1A, LYPD3, RP11-1223D19.6, CLPTM1, RAB7A,
KDM6B, SRC, TBC1D2, KRT17, OGDH, VPS37B, ST14, TNFAIP1, WDTC1, RAB35, SSH3, CRYBG2, SFN, LRP10, CEP170B, ZNF385A, TMEM63B, SLC27A4, TRIP10, SH3GL1, ZDHHC18, NECTIN1, UBALD2, ACTN4, SLC22A23,
SLC25A23, HSPB1, PI4K2A, C6orf132, ZNF710, RNF39, MBD6, LAD1, IL36RN, AP2A1, MAPK3, ZNF185, IVL, IL4R, ZFAND3, CAMTA2, CTC-518B2.8, NIBAN2, ATXN7L3, PIEZO1, EHD1, WBP2, EPS8L1, RAB1B, SYVN1,
MICALL1, BCL2L1, ALOXE3, USP2, ITPKC, VPS37C, REXO1, RP1-20N18.10, RAB11B, ATG2A, LCE2A, SPNS2, AC234582.1, CRCT1, EPS8L2, RP1-20N18.4, LMTK3, SLC16A13, CCDC9, C15orf62, EPHB3, NCOR2, TEAD3, CDC42BPB, DUSP7,
ARHGEF34P, MPRIP, LCE1A, MED15, EPHX3, DAB2IP, NDST1, POLR2A, KLK6, ZNF865, PPP1R13L, ATP12A, RAB11FIP5, FHIP2B, BAG3, PCBP1, ARHGEF18, BAIAP2, SLC6A9, DNAJC5, NHSL3, ACP7, ECM1, CNOT3, CIC,
PPDPF, ABHD8, ALOX12B, SEC16A, MALL, ZC3H3, TMEM79, SP2, TMEM184B, LYNX1, MROH6, PWWP2B, REEP4, LCE3D, LCE1F, CLTB, PNPLA2, HNRNPUL2-BSCL2, LLGL2, MAP2K7, SAMD4B, ESRP2, RP1-130H16.18, CSNK1D, MAPK7,
QSOX1, PGLYRP4, ERF, PPP1R18, ZER1, GNA15, LYPD5, SHB, MAPRE3, SEMA4B, TSC22D4, SACK1H, HSPB8, H1-10, BHLHE40, AKT1S1, SBNO2, DVL3, CTDNEP1, CLIC3, ILRUN, SCAF1, SCAMP4, PLEKHM2, NPAS1,
RAB25, PPL, TOM1L2, SMPD3, MAP4, ZSWIM4, SERINC2, PRKACA, LCE3E, PLXNB2, ECE1, ADAMTSL4, SEMA3F, TFE3, SNX33, SPINT1, NCK2, S100A16, DTX2, PRSS22, MAB21L4, EEIG1, GBF1, DNM2, LGALS9C,
DUOXA1, GIPC1, GJB2, GJB3, ADAM15, GNB2, SMTN, CCDC120, POM121C, PACS1, EPN1, KRTAP19-7, TBC1D10A, N4BP1, PITPNA, ULK1, TMEM127, MYO1C, PLA2G2F, PATL1, ATF6B, GRK2, ITPR3, CHMP1A, PCNX3,
KRT6B, BCL3, RP11-471N19.1, MNMIP1, ARHGDIA, NXPH4, BOK, PLCD3, TPD52L2, HGS, ZNF598, SOWAHC, CHMP4B, CES2, LRRC8A, KLF16, EHBP1L1, EVI5L, MAFK, SREBF1, HR, CLSTN1, FZR1, DOCK6, PLD2
